Organism: Mus musculus
Source: Rat Genome Database disease ontology annotations
Evidence codes: IDA direct assay; IEP expression pattern; IGI genetic interaction; IMP mutant phenotype; ISO sequence orthology

Genes annotated directly (27):
- Zc3h12a (zinc finger CCCH type containing 12A): disease progression, IEP PMID:29043433
- Cd80 (CD80 antigen): treatment, IMP PMID:29039143
- Icam1 (intercellular adhesion molecule 1): IGI PMID:11156888 | treatment, IDA PMID:11092674
- Ifng (interferon gamma): treatment, IDA PMID:11092674
- Plau (plasminogen activator, urokinase): susceptibility, IEP PMID:19246678
- Ppia (peptidylprolyl isomerase A): ameliorates, IMP PMID:22446162
- Cd40 (CD40 antigen): IEP PMID:10440754
- Adar (adenosine deaminase, RNA-specific): IEP PMID:30669342; IMP PMID:27584568
- Cd55 (CD55 molecule, decay accelerating factor for complement): treatment, ISO PMID:12533688
- Srf (serum response factor): severity, IEP PMID:25998987
- Nrg1 (neuregulin 1): IEP PMID:31396490
- Ifnb1 (interferon beta 1, fibroblast): exacerbates, IMP PMID:15249500
- Cd40lg (CD40 ligand): treatment, IDA PMID:19914091; IMP PMID:9721703; ISO PMID:11945021
- F3 (coagulation factor III, tissue factor): IEP PMID:18495150
- Mir21a (microRNA 21a): ameliorates, IDA PMID:23544605; IMP PMID:23588407
- Cd86 (CD86 antigen): treatment, IMP PMID:10398149
- Il6 (interleukin 6): severity, IEP PMID:25998987
- Casp3 (caspase 3): IDA PMID:21055654; ISO PMID:24303754 | treatment, IEP PMID:27184135; IEP PMID:27693786; IEP PMID:29556195; 1 more
- Casp8 (caspase 8): IDA PMID:21055654
- Ido1 (indoleamine 2,3-dioxygenase 1): IMP PMID:31416389
- Srebf1 (sterol regulatory element binding transcription factor 1): severity, IEP PMID:25998987
- Il33 (interleukin 33): treatment, IDA PMID:28041873
- Cd8a (CD8 subunit alpha): IEP PMID:17113076
- Mir146b (microRNA 146b): ameliorates, ISO PMID:23588407
- Il21 (interleukin 21): treatment, IMP PMID:25889760
- Il17a (interleukin 17A): treatment, IDA PMID:23702425
- Cd1d1 (CD1d1 antigen): ameliorates, IMP PMID:12626572

Disease: Viral Myocarditis
An uncommon inflammatory disorder of the myocardium caused by a virus.
Identifier: DOID:9000469
Synonyms: VMC
Parent terms: is a myocarditis; is a viral infectious disease
